Phenotype: Internal tibial torsion
Species: Homo sapiens
Database: Human Phenotype Ontology gene annotations
Identifier: HP:0034372
Synonyms: Internal tibial rotation
Parent terms: is a Tibial torsion

Genes with this phenotype in their diseases (2):
- COL2A1 (collagen type II alpha 1 chain): spondyloepiphyseal dysplasia Stanescu type (OMIM:616583, 1/3)
- COL9A3 (collagen type IX alpha 3 chain): Stickler syndrome, type 6 (OMIM:620022, 3/3)
